# CAAUUAC

Organism: Homo sapiens
Source: miEAA, miRBase Seed family mature

microRNAs (1):
- hsa-miR-4275
